Organism: Danio rerio
Source: Gene Ontology annotations
Aspect: molecular function
Evidence codes: IEA electronic annotation

Genes annotated directly (1):
- gpr143 (G protein-coupled receptor 143): enables, IEA

GO term: dopamine binding
Binding to dopamine, a catecholamine neurotransmitter formed by aromatic-L-amino-acid decarboxylase from 3,4-dihydroxy-L-phenylalanine.
Identifier: GO:0035240
Parent terms: is a cation binding; is a catecholamine binding
